Curated Gene Ontology annotations of one organism
Evidence codes: ISS sequence or structural similarity

L-tryptophan catabolic process (biological process, GO:0006569)
- kynA (Tryptophan 2,3-dioxygenase): involved in, ISS
- kynB (Kynurenine formamidase): involved in, ISS

glycerol metabolic process (biological process, GO:0006071)
- glpK (Glycerol kinase): involved in, ISS

L-tryptophan 2,3-dioxygenase activity (molecular function, GO:0004833)
- kynA: enables, ISS

arylformamidase activity (molecular function, GO:0004061)
- kynB: enables, ISS

glycerol kinase activity (molecular function, GO:0004370)
- glpK: enables, ISS

heme binding (molecular function, GO:0020037)
- kynA: enables, ISS

protein homodimerization activity (molecular function, GO:0042803)
- hemF (Oxygen-dependent coproporphyrinogen-III oxidase): enables, ISS

transaldolase activity (molecular function, GO:0004801)
- tal (Transaldolase): enables, ISS

Organism: Burkholderia ambifaria MC40-6
